# mmu-miR-1186a

Organism: Mus musculus
Source: Enrichr library miRTarBase 2017
Set type: experimentally supported targets of a microRNA
Resource: http://mirtarbase.mbc.nctu.edu.tw/

Genes (106):
C8ORF34 Gga2 Mtif2 B4galt6 Ccdc167 Sycp2 Rhbdl2 Mau2 Rapgef4 Tbc1d24 Syt13 Tstd2 Xcr1 Sco1 Nfatc3 Il10rb Mpp7 Mpv17 Myo1e Chrnb4 Erich1 Asxl2 Wfs1 Nucleolin Rab27a
Hyal1 Abcd2 Tmod1 Glrx2 Nudt19 Cxcl11 Rpl7l1 Kremen2 Nav1 Camk4 Glyctk Zng1 Fbxl3 Srrm4 Iho1 Syt11 Ogdh Bri3bp Ybey Npm3 Anapc16 Pxmp4 Ubxn8 Itgb3 Tprkb
Kcnmb2 Nol10 Cntn2 Ociad2 Samd8 Tns4 Mprip Ercc4 Il11 Slc6a2 Kif5b Gabpb1 Gnal Rft1 Ca5b Nwd1 Hltf Csf2rb Hpgds Stxbp4 Haus2 Hecw1 Dkc1 Trim56 Npy1r
Ptpn7 Clmn Magt1 Pdzd2 Gemin8 Mc1r Med16 Acat1 Adarb1 Grm1 C4ORF46 Usp45 Zmym5 Tmem245 Lrrc8e Elf1 C9ORF64 Gad2 Aida Tmem278 METTL2A Ubxn2a Abitram Abl2 Lrrc14b
Ubxn4 Trip4 Chek2 Havcr2 Lpl Chic1
